Organism: Homo sapiens
Source: Enrichr library PFOCR Pathways 2023
Set type: genes read from a pathway figure of a published paper
Resource: https://pfocr.wikipathways.org/

Genes (15):
- BMI1 (BMI1 proto-oncogene, polycomb ring finger)
- CCN1 (cellular communication network factor 1)
- CDH1 (cadherin 1)
- CDH2 (cadherin 2)
- CPEB2 (cytoplasmic polyadenylation element binding protein 2)
- EGF (epidermal growth factor)
- FOXK1 (forkhead box K1)
- HGF (hepatocyte growth factor)
- HIF1A (hypoxia inducible factor 1 subunit alpha)
- LGI2 (leucine rich repeat LGI family member 2)
- SMAD4 (SMAD family member 4)
- SMARCA4 (SWI/SNF related BAF chromatin remodeling complex subunit ATPase 4)
- TGFBR2 (transforming growth factor beta receptor 2)
- TNF (tumor necrosis factor)
- ZEB1 (zinc finger E-box binding homeobox 1)

Set: PMC7468493 F1
Study: PMC7468493
